Therapeutic Target Database, clinical trial target

Drugs by highest clinical status
Phase 2: ASP-3291 (modulator)
Investigative: Ac-His-DPhe(pBr)-Arg-Trp-NH2 (inhibitor); Ac-His-DPhe(3,4-diCl)-Arg-Trp-NH2 (inhibitor); Ac-His-DNal(2)-Arg-Trp-NH2 (inhibitor); Ac-His-DPhe(pCF3)-Arg-Trp-NH2 (inhibitor); Ac-His-DPhe(pI)-Arg-Trp-NH2 (inhibitor); C[CO-(CH2)3-CO-Pro-D-Phe-Arg-Trp-Lys]-NH2 (inhibitor); C[Nle-Glu-D-Phe-Arg-Trp-Glu]-NH2 (inhibitor); MK-11 (inhibitor); C[Nle-His-D-Nal(2')-Arg-Trp-Glu]-NH2 (inhibitor); C[Nle-Nle-D-Phe-Arg-Trp-Glu]-NH2 (inhibitor); C[Nle-His-D-Phe-Arg-Trp-Glu]-NH2 (inhibitor); C[CO-(CH2)3-CO-Pro-D-Nal(2)-Arg-Trp-Lys]-NH2 (inhibitor); C[Nle-Glu-D-Nal(2')-Arg-Trp-Glu]-NH2 (inhibitor); C[Nle-Asp-D-Nal(2')-Arg-Trp-Glu]-NH2 (inhibitor); C[CO-(CH2)2-CO-Nle-D-Phe-Arg-Trp-Lys]-NH2 (inhibitor); MK-10 (inhibitor); C[Nle-Val-D-Phe-Arg-Trp-Glu]-NH2 (inhibitor); C[Nle-Pro-D-Nal(2')-Arg-Trp-Glu]-NH2 (inhibitor); C[Nle-Pro-D-Phe-Arg-Trp-Glu]-NH2 (inhibitor); C[Nle-Gln-D-Phe-Arg-Trp-Glu]-NH2 (inhibitor); C[CO-2,3-pyrazine-CO-D-Nal(2)-Arg-Trp-Lys]-NH2 (inhibitor); C[Nle-Arg-D-Nal(2')-Arg-Trp-Glu]-NH2 (inhibitor); Ac-YRMEHdFRWG-NH2 (inhibitor); C[Nle-Gln-D-Nal(2')-Arg-Trp-Glu]-NH2 (inhibitor); C[Nle-Val-D-Nal(2')-Arg-Trp-Glu]-NH2 (inhibitor); C[Nle-Arg-D-Phe-Arg-Trp-Glu]-NH2 (inhibitor); Ac-YR[CEH(d-2alpha-Nal)RWC]-NH2 (inhibitor); C[CO-o-C6H4-CO-Pro-D-Nal(2)-Arg-Trp-Lys]-NH2 (inhibitor); AEKKDEGPYRMEHFRWGSPPKD (inhibitor); Ac-YRMEHdFRWGSPPKD-NH2 (inhibitor); Ac-Nle-c[Asp-His-DNal(2')-Pro-Trp-Lys]-NH2 (inhibitor); NDP-SYSMEHFRWGKPVG (inhibitor); GPYRMEHFRWGSPPKD-NH2 (inhibitor); C[Nle-Nle-D-Nal(2')-Arg-Trp-Glu]-NH2 (inhibitor); Ac-YR[CEH(pCl-dF)RWC]-NH2 (inhibitor); Ac-YR[CEH(pF-dF)RWC]-NH2 (inhibitor); C[CO-(CH2)2-CO-Nle-D-Nal(2)-Arg-Trp-Lys]-NH2 (inhibitor); Ac-YRC(Me)*EHdFRWC(Me)NH2 (inhibitor); MT-II (inhibitor)

Synonyms: Melanocortin receptor
Target: Melanocortin receptor (MCR)
